mediolateral intercalation
Danio rerio, ZFIN single-gene phenotypes, by affected structure or process

The interdigitation of cells along the mediolateral axis during gastrulation.

Identifier: GO:0060031
Parent terms: is a cell migration involved in gastrulation; part of convergent extension involved in gastrulation
Aspect: biological process

Genes whose perturbation gives this phenotype (6):
- prnpb (prion protein b): (disrupted) WT + MO1-prnpb ZDB-PUB-090318-9
- pitx2 (paired-like homeodomain 2): (decreased process quality) pitx2<ups6/ups6> ZDB-PUB-180629-6
- ptpra (protein tyrosine phosphatase receptor type A): (disrupted) ptpra<hu3334/hu3334> ZDB-PUB-100302-20
- lzts2a (leucine zipper, putative tumor suppressor 2a): (disrupted) WT + MO1-lzts2a ZDB-PUB-111117-24
- porcn (porcupine O-acyltransferase): (disrupted) TL + MO1-porcn ZDB-PUB-120227-12
- pigp (phosphatidylinositol glycan anchor biosynthesis, class P): (process quality) WT + MO1-pigp ZDB-PUB-150114-1
